Cell type: T helper 1(Th1) cell, Spleen
Species: Mus musculus
Database: CellMarker 2.0
Cell Ontology: CL:0000545
Papers: Intratumoral regulatory T cells: markers, subsets and their impact on anti-tumor immunity. Immunology 2019 (PMID 31087644)
Tissue: Spleen
Condition: normal

Marker genes (1):
- Havcr2 (hepatitis A virus cellular receptor 2): review (PMID 31087644)
